Organism: Homo sapiens
Source: Enrichr library Rummagene transcription factors
Set type: gene sets mined from supplementary tables of open-access papers
Resource: https://rummagene.com/

Genes (41):
- ATP6V1G3 (ATPase H+ transporting V1 subunit G3)
- PSG3 (pregnancy specific beta-1-glycoprotein 3)
- CEACAM1 (CEA cell adhesion molecule 1)
- SLC25A52 (solute carrier family 25 member 52)
- SPRR2F (small proline rich protein 2F)
- CEACAM6 (CEA cell adhesion molecule 6)
- SPRR2G (small proline rich protein 2G)
- OR2T1 (olfactory receptor family 2 subfamily T member 1)
- F9 (coagulation factor IX)
- CCDC42 (coiled-coil domain containing 42)
- ADGRF1 (adhesion G protein-coupled receptor F1)
- SPRR2B (small proline rich protein 2B)
- OR52K2 (olfactory receptor family 52 subfamily K member 2)
- OR10C1 (olfactory receptor family 10 subfamily C member 1)
- PGLYRP3 (peptidoglycan recognition protein 3)
- SPRR2E (small proline rich protein 2E)
- PSG4 (pregnancy specific beta-1-glycoprotein 4)
- IQCF6 (IQ motif containing F6)
- PSG9 (pregnancy specific beta-1-glycoprotein 9)
- CEACAM5 (CEA cell adhesion molecule 5)
- MYL10 (myosin light chain 10)
- TMEM114 (transmembrane protein 114)
- PRR27 (proline rich 27)
- PSG1 (pregnancy specific beta-1-glycoprotein 1)
- OR52K1 (olfactory receptor family 52 subfamily K member 1)
- SLC25A51 (solute carrier family 25 member 51)
- PRG3 (proteoglycan 3, pro eosinophil major basic protein 2)
- OR2T6 (olfactory receptor family 2 subfamily T member 6)
- GDF3 (growth differentiation factor 3)
- HOXC11 (homeobox C11)
- BMP10 (bone morphogenetic protein 10)
- CCKAR (cholecystokinin A receptor)
- SPRR2D (small proline rich protein 2D)
- CEACAM7 (CEA cell adhesion molecule 7)
- CYLC1 (cylicin 1)
- PSG8 (pregnancy specific beta-1-glycoprotein 8)
- SLC2A7 (solute carrier family 2 member 7)
- SSMEM1 (serine rich single-pass membrane protein 1)
- SPRR2A (small proline rich protein 2A)
- PSG7 (pregnancy specific beta-1-glycoprotein 7)
- PSG6 (pregnancy specific beta-1-glycoprotein 6)

Gene set: PMC10290283-biol-2022-0622-sm3.pdf-492-FOXI2 FOXI2
Study: PMC10290283
